GO term: biological_process
Species: Canis lupus familiaris
Database: Gene Ontology annotations
Description: A biological process is the execution of a genetically-encoded biological module or program. It consists of all the steps required to achieve the specific biological objective of the module. A biological process is accomplished by a particular set of molecular functions carried out by specific gene products (or macromolecular complexes), often in a highly regulated manner and in a particular temporal sequence.
Identifier: GO:0008150
Synonyms: biological process; physiological process
Child terms with annotated genes: immune system process (1203); cellular process (14212); viral process (87); reproductive process (607); multicellular organismal process (3523); developmental process (2799); growth (94); locomotion (196); homeostatic process (807); pigmentation (49); biological process involved in interspecies interaction between organisms (704); rhythmic process (82); response to stimulus (5786); localization (3383); biological process involved in intraspecies interaction between organisms (19); biological regulation (9934); detoxification (126)
Aspect: biological process
Further genes annotated only to more specific terms: 17029
Evidence codes: IEA electronic annotation

Genes annotated directly (2):
- MIR105A (microRNA mir-105a): involved in, IEA
- MIR105B (microRNA mir-105b): involved in, IEA

Complexes and other annotated entities (1):
- familiaris (dog) Cfa-Mir-105-P2_pre stem-loop: involved in, IEA
